Organism: Homo sapiens
Source: Human Phenotype Ontology gene annotations

Genes with this phenotype in their diseases (18):
- ARMC5 (armadillo repeat containing 5): Cushing syndrome due to bilateral macronodular adrenocortical disease (ORPHA:189427, occasional)
- ATP13A2 (ATPase cation transporting 13A2): Kufor-Rakeb syndrome (OMIM:606693)
- ATRX (ATRX chromatin remodeler): Cushing disease (ORPHA:96253, occasional)
- BRAF (B-Raf proto-oncogene, serine/threonine kinase): Cushing disease (ORPHA:96253, occasional)
- CDH23 (cadherin related 23): Cushing disease (ORPHA:96253, occasional)
- GNAS (GNAS complex locus): Cushing syndrome due to bilateral macronodular adrenocortical disease (ORPHA:189427, occasional)
- HMBS (hydroxymethylbilane synthase): acute intermittent porphyria (autosomal dominant) (OMIM:176000)
- KDM1A (lysine demethylase 1A): Cushing syndrome due to bilateral macronodular adrenocortical disease (ORPHA:189427, occasional)
- MTHFR (methylenetetrahydrofolate reductase): Homocystinuria due to methylene tetrahydrofolate reductase deficiency (ORPHA:395, frequent)
- NAGS (N-acetylglutamate synthase): Hyperammonemia due to N-acetylglutamate synthase deficiency (ORPHA:927, very rare)
- NR3C1 (nuclear receptor subfamily 3 group C member 1): Cushing disease (ORPHA:96253, occasional)
- PARK7 (Parkinsonism associated deglycase): autosomal recessive early-onset Parkinson disease 7 (OMIM:606324, 1/4)
- PITRM1 (pitrilysin metallopeptidase 1): spinocerebellar ataxia, autosomal recessive 30 (OMIM:619405, 4/6)
- SLC7A7 (solute carrier family 7 member 7): lysinuric protein intolerance (OMIM:222700, occasional)
- SNORD118 (small nucleolar RNA, C/D box 118): Leukoencephalopathy with calcifications and cysts (ORPHA:542310, very rare)
- TP53 (tumor protein p53): Cushing disease (ORPHA:96253, occasional)
- USP48 (ubiquitin specific peptidase 48): Cushing disease (ORPHA:96253, occasional)
- USP8 (ubiquitin specific peptidase 8): Cushing disease (ORPHA:96253, occasional)

Phenotype: Psychotic episodes
Periods of time during which an individual experiences significant disturbances in their thoughts, perceptions, emotions, and behavior, resulting in a loss of touch with reality. These episodes are hallmark features of psychotic disorders such as schizophrenia, schizoaffective disorder, and certain forms of bipolar disorder.
Identifier: HP:0000725
Parent terms: is a Abnormal psychotic pattern
